Organism: Mus musculus (genes given as human orthologs)
Source: Harmonizome dataset MPO Gene-Phenotype Associations
Set type: phenotype
Association: gene-phenotype associations from phenotyping studies of knockout mice
Measurement: association by various assays depending on phenotype

Genes (10):
TULP3, CADPS2, NAPA, OLIG3, GLI2, GPSM2, NKX2-2, ISL2, NKX6-1, DISP1

Set: abnormal neuron specification
defects in the developmental patterning of neurons resulting in ectopic placement, decreased numbers or absence of mature neurons (Mammalian Phenotype Ontology, MP_0002948)
Link: http://www.informatics.jax.org/searches/Phat.cgi?id=MP:0002948
